Organism: Homo sapiens
Source: Harmonizome dataset Pathway Commons Protein-Protein Interactions
Set type: interacting protein
Association: protein-protein associations from low-throughput or high-throughput protein-protein interaction data
Measurement: association by data aggregation

Genes (134):
- SIRT1 (sirtuin 1)
- MBD2 (methyl-CpG binding domain protein 2)
- GATAD2B (GATA zinc finger domain containing 2B)
- PCNA (proliferating cell nuclear antigen)
- RREB1 (ras responsive element binding protein 1)
- CDYL (chromodomain Y like)
- GATAD2A (GATA zinc finger domain containing 2A)
- BCL11B (BCL11 transcription factor B)
- TAF9 (TATA-box binding protein associated factor 9)
- TAF2 (TATA-box binding protein associated factor 2)
- TAF6 (TATA-box binding protein associated factor 6)
- ZNF687 (zinc finger protein 687)
- ZNF609 (zinc finger protein 609)
- TAF1B (TATA-box binding protein associated factor, RNA polymerase I subunit B)
- CHD3 (chromodomain helicase DNA binding protein 3)
- EP300 (EP300 lysine acetyltransferase)
- BRMS1 (BRMS1 transcriptional repressor and anoikis regulator)
- SUMO1 (small ubiquitin like modifier 1)
- UBC (ubiquitin C)
- CTBP1 (C-terminal binding protein 1)
- SMURF2 (SMAD specific E3 ubiquitin protein ligase 2)
- ARID4B (AT-rich interaction domain 4B)
- SMAD1 (SMAD family member 1)
- HDIP1 (HDAC and MIER1 interacting protein 1)
- TNRC18 (trinucleotide repeat containing 18)
- HMG20B (high mobility group 20B)
- PHF21A (PHD finger protein 21A)
- MTA1 (metastasis associated 1)
- PRMT5 (protein arginine methyltransferase 5)
- TBP (TATA-box binding protein)
- SMURF1 (SMAD specific E3 ubiquitin protein ligase 1)
- BPTF (bromodomain PHD finger transcription factor)
- MIDEAS (mitotic deacetylase associated SANT domain protein)
- ARID5B (AT-rich interaction domain 5B)
- CDK2AP1 (cyclin dependent kinase 2 associated protein 1)
- ZMYND8 (zinc finger MYND-type containing 8)
- PHF8 (PHD finger protein 8)
- KDM5A (lysine demethylase 5A)
- ACADM (acyl-CoA dehydrogenase medium chain)
- ARID4A (AT-rich interaction domain 4A)
- MIER3 (MIER family member 3)
- KPNA4 (karyopherin subunit alpha 4)
- RB1 (RB transcriptional corepressor 1)
- MBD3 (methyl-CpG binding domain protein 3)
- TAF7 (TATA-box binding protein associated factor 7)
- HDAC2 (histone deacetylase 2)
- HDAC1 (histone deacetylase 1)
- EHMT2 (euchromatic histone lysine methyltransferase 2)
- RCOR1 (REST corepressor 1)
- ACTL6A (actin like 6A)
- RERE (arginine-glutamic acid dipeptide repeats)
- ZNF592 (zinc finger protein 592)
- SUDS3 (SIN3A corepressor complex component SDS3)
- EMSY (EMSY transcriptional repressor, BRCA2 interacting)
- GATAD1 (GATA zinc finger domain containing 1)
- APP (amyloid beta precursor protein)
- TRMT61A (tRNA methyltransferase 61A)
- RBBP4 (RB binding protein 4, chromatin remodeling factor)
- TAF5 (TATA-box binding protein associated factor 5)
- BCL11A (BCL11 transcription factor A)
- TAF13 (TATA-box binding protein associated factor 13)
- ZMYM3 (zinc finger MYM-type containing 3)
- ING1 (inhibitor of growth family member 1)
- H3-4 (H3.4 histone, cluster member)
- TRERF1 (transcriptional regulating factor 1)
- TAF4B (TATA-box binding protein associated factor 4b)
- IDH2 (isocitrate dehydrogenase (NADP(+)) 2)
- KDM1A (lysine demethylase 1A)
- GSE1 (Gse1 coiled-coil protein)
- NRF1 (nuclear respiratory factor 1)
- ADH5 (alcohol dehydrogenase 5 (class III), chi polypeptide)
- SKIL (SKI like proto-oncogene)
- RCOR3 (REST corepressor 3)
- TAF1 (TATA-box binding protein associated factor 1)
- VBP1 (VHL binding protein 1)
- SIN3B (SIN3 transcription regulator family member B)
- IKZF2 (IKAROS family zinc finger 2)
- TAF10 (TATA-box binding protein associated factor 10)
- ZNF516 (zinc finger protein 516)
- UBA52 (ubiquitin A-52 residue ribosomal protein fusion product 1)
- KPNA3 (karyopherin subunit alpha 3)
- TAF12 (TATA-box binding protein associated factor 12)
- PHF12 (PHD finger protein 12)
- ZMYM2 (zinc finger MYM-type containing 2)
- ZBTB2 (zinc finger and BTB domain containing 2)
- ZNF217 (zinc finger protein 217)
- ZNF827 (zinc finger protein 827)
- CHD1 (chromodomain helicase DNA binding protein 1)
- MIER2 (MIER family member 2)
- SAP30 (Sin3A associated protein 30)
- H3-3A (H3.3 histone A)
- H4C6 (H4 clustered histone 6)
- DNTTIP1 (deoxynucleotidyltransferase terminal interacting protein 1)
- WDR5 (WD repeat domain 5)
- CHD4 (chromodomain helicase DNA binding protein 4)
- UHRF2 (ubiquitin like with PHD and ring finger domains 2)
- SIN3A (SIN3 transcription regulator family member A)
- KPNA1 (karyopherin subunit alpha 1)
- PFDN6 (prefoldin subunit 6)
- PWWP2A (PWWP domain containing 2A)
- KPNA6 (karyopherin subunit alpha 6)
- TAF11 (TATA-box binding protein associated factor 11)
- SMARCB1 (SWI/SNF related BAF chromatin remodeling complex subunit B1)
- TAF4 (TATA-box binding protein associated factor 4)
- BRMS1L (BRMS1 like transcriptional repressor)
- TAF8 (TATA-box binding protein associated factor 8)
- CSNK2B (casein kinase 2 beta)
- BBX (BBX high mobility group box domain containing)
- SAP130 (Sin3A associated protein 130)
- COPS2 (COP9 signalosome subunit 2)
- SINHCAF (SIN3-HDAC complex associated factor)
- MTA3 (metastasis associated 1 family member 3)
- MIER1 (MIER1 transcriptional regulator)
- PFDN5 (prefoldin subunit 5)
- PFDN2 (prefoldin subunit 2)
- MTA2 (metastasis associated 1 family member 2)
- ZNF521 (zinc finger protein 521)
- SAP30L (SAP30 like)
- TP53 (tumor protein p53)
- SMAD2 (SMAD family member 2)
- CSNK2A1 (casein kinase 2 alpha 1)
- ADNP (activity dependent neuroprotector homeobox)
- HMG20A (high mobility group 20A)
- SMARCC1 (SWI/SNF related BAF chromatin remodeling complex subunit C1)
- SMARCC2 (SWI/SNF related BAF chromatin remodeling complex subunit C2)
- RBBP7 (RB binding protein 7, chromatin remodeling factor)
- TAF3 (TATA-box binding protein associated factor 3)
- IKZF1 (IKAROS family zinc finger 1)
- ZNF512B (zinc finger protein 512B)
- TBL1XR1 (TBL1X/Y related 1)
- TAF9B (TATA-box binding protein associated factor 9b)
- ESD (esterase D)
- RCOR2 (REST corepressor 2)
- BEND3 (BEN domain containing 3)

Gene list: ING2
inhibitor of growth family, member 2. This gene is a member of the inhibitor of growth (ING) family. Members of the ING family associate with and modulate the activity of histone acetyltransferase (HAT) and histone deacetylase (HDAC) complexes and function in DNA repair and apoptosis. Alternative splicing results in multiple transcript variants. [provided by RefSeq, May 2014] (NCBI Entrez Gene Database, 3622)
Link: http://www.ncbi.nlm.nih.gov/gene/3622
